Organism: Homo sapiens
Source: miEAA, miRTarBase mature

microRNAs (2):
- hsa-miR-24-3p
- hsa-miR-26b-5p

microRNA set: MT1M
